Gene set: PMC8961674-Table2.XLSX-Congenital Stationary Night bli-Genes HS MAP3K14
Species: Homo sapiens
Database: Enrichr library Rummagene kinases
Study: PMC8961674
Set type: gene sets mined from supplementary tables of open-access papers
Resource: https://rummagene.com/

Genes (12):
GRK1 PDE6B RDH5 SAG CABP4 RHO TRPM1 GPR179 SLC24A1 GNAT1 GNB3 GRM6
